# stat3

Organism: Homo sapiens
Source: Harmonizome dataset GeneRIF Biological Term Annotations
Set type: biological term
Association: gene-biological term associations from literature-supported statements describing functions of genes
Measurement: association by literature curation

signal transducer and activator of transcription 3 (acute-phase response factor). The protein encoded by this gene is a member of the STAT protein family. In response to cytokines and growth factors, STAT family members are phosphorylated by the receptor associated kinases, and then form homo- or heterodimers that translocate to the cell nucleus where they act as transcription activators. This protein is activated through phosphorylation in response to various cytokines and growth factors including IFNs, EGF, IL5, IL6, HGF, LIF and BMP2. This protein mediates the expression of a variety of genes in response to cell stimuli, and thus plays a key role in many cellular processes such as cell growth and apoptosis. The small GTPase Rac1 has been shown to bind and regulate the activity of this protein. PIAS3 protein is a specific inhibitor of this protein. Three alternatively spliced transcript variants encoding distinct isoforms have been described. [provided by RefSeq, Jul 2008] (NCBI Entrez Gene Database, 6774)

Genes (456):
CSK, PRKAB1, PRDM1, FOSL1, NCOR2, TERT, ZEB1, TLR3, PARP1, IFNA1, HPSE, FOXP3, MICA, DIRAS3, PTPN2, SP1, IL15, PTPN6, SSTR2, CCND1, LCK, MAPK1, SOX2, ARG1, FGF2,
MMP7, KRT17, PTK6, CHRNA7, ATF3, PRKCB, KPNA1, MIR26A1, ABCB1, IRF1, PTPRT, SIGMAR1, SIAH2, MASP2, IFNG, MAGOH, FRK, F2, MIR155, IL10, BPIFB1, MCL1, APOA1, CDK5, CTNNBIP1,
POU2F1, JAK2, VEGFC, GADD45GIP1, ZNF148, MIR125B2, PIAS3, CCL8, CRP, ELP2, AR, KAT2B, PTEN, XPO1, MIR222, IL6ST, TYK2, DKK1, F2RL1, BAK1, PRL, PDPN, TP63, VEGFA, IL6R,
IL22RA1, ALOX15, PIK3CA, NOS2, ERBB2, BIRC5, CSF3R, CREM, EIF2AK2, KDM4B, ALK, RELA, PPIB, MIR1234, CCNB1, TPD52, RETN, WNT2, AMER1, OPRM1, TOM1L1, NAMPT, SKP2, PTGIR, VIM,
JAK3, MMP3, LEP, ESR1, OSMR, ENPP2, MIR520A, BCL6, ATF4, IL11RA, AGRP, IL23R, RHO, CYLD, IL22, CD24, IFNAR2, NDN, HNF1A, SERPINB4, SMARCA4, PTGS2, MMP1, ASGR1, PTK2B,
HGF, IL31RA, NLK, CDK6, CTNNB1, PRKCD, CASP3, MXD1, UBD, PROK1, RACGAP1, EGF, MIR4516, CD274, MMP9, NDRG2, USF2, PDIA3, RUNX1, MTOR, NTRK1, MAPK3, SETD7, FGFR4, PRKACA,
HGS, IL1RN, MAFB, HOTAIR, PTK2, NFIX, TNFRSF1A, MAP3K1, RNASE7, MAP3K7, MIR130B, BMX, TRIP6, POU5F1, GSK3B, XAF1, RAC1, HAMP, PTGER1, HP, DNMT1, BCL2, PTPN11, CXCR4, CTR9,
IL18, ICAM1, PROS1, PMAIP1, LRRC4, RAP1A, FOXO1, ECHS1, POSTN, IL12B, CEBPB, GNA15, FGFR2, PRKCE, SIN3A, KLRK1, PIM1, P2RY14, SLC39A4, NFATC1, LGALS3BP, PTGER3, TGFB1, NME1, MIR181B1,
PEBP1, TSHR, IKBKE, IL17A, STAT5B, PLD1, NFKBIZ, NPY5R, NOX1, CD5, SMAD3, HSP90B1, AGT, CCN2, HMGA1, GABRA1, TFF3, IFNA2, FGG, HSP90AA1, SERPINB3, NPM1, MMP2, VDR, JUN,
MYC, HOXA1, TSLP, IL13, CCL3, TRIM8, REG1A, OSM, IL32, MET, CD109, BCL2L11, CDK9, TGFBR1, KPNA6, SRA1, HDAC3, EPOR, STAT6, HAVCR1, MIR370, VHL, FAS, SIRT1, MIR124-1,
HNF4A, TRH, S1PR1, MIR125B1, MAPK8, SENP1, PTP4A3, FGF19, CHEK1, CD247, CPEB1, TP53, IL21, NANOG, MIR637, CREB1, FLT3LG, TNFRSF1B, RARA, RHOC, SMAD2, KPNB1, NFKB1, STK11, STAP2,
PROK2, RHOA, CSNK2A1, CREBBP, PLD2, FSCN1, MIR21, ESR2, MIR20A, PRKCZ, HIC1, SMAD7, ECEL1, IGF1, LIF, YWHAZ, FAAH, TLR2, JAK1, SOCS7, CCN1, CCL2, TYMP, WWOX, SPARC,
PIWIL2, SHH, MIR146B, PSMB5, FZD2, CCDC88A, EZH2, NF1, PTPN9, MAPK9, DCD, THPO, IL20RB, ITGB2, HAS2, CSE1L, EP300, MIR17HG, NEWENTRY, MUC16, PLK1, IPO7, NOTCH2, HDAC5, STAT1,
GFAP, MIR221, ETV6, EGFR, SYK, AKT1, BCL2L1, SOCS6, ITGB5, RUNX2, RACK1, SOCS1, IL12A, FOXO3, IL11, NCOA3, LEPR, H3-4, TIMP1, CXCL8, NF2, SOD2, MIR17, NFKB2, ADIPOQ,
PDCD1, TNFRSF25, HACD4, PPIA, IL6, BCL3, HIF1A, KIF5B, ITGB6, FOS, TNS4, SALL4, APEX1, GNAS, CHI3L1, UBE2I, RNLS, ATR, STAT3, RIOX2, MAP2K1, SMAD4, HLA-G, IL27, KRAS,
PKM, CDKN1A, HTR2A, NDUFA13, IL26, COPS5, MAP3K14, MOK, SRC, CSF3, MAPKAPK2, GPER1, IFNB1, RET, TNFSF14, NCOA1, WFDC21P, UBE2N, RPS6KA3, MPL, ATF2, TEK, IL2, TWIST1, AGER,
HMOX1, EPO, ADRA1B, FGFR1, CCL20, MSLN, IL10RA, TRAF6, CCL5, MUC1, CBL, SAA1, ROR1, CD44, MIR337, ILK, SOCS3, NOS3, POMC, NHLH2, MITF, CDH1, CXCL12, BSG, NOTCH1,
CCR1, FN1, DNM2, MIRLET7A1, DAPK1, MAPK14, SP3, RAN, IL23A, COL1A1, PTPRD, PTTG1, SPTBN1, PRKCA, HSPB1, BECN1, HSP90AB1, EIF5A2, CTSD, KDM1A, B2M, ARNT, RBM8A, PML, IGF1R,
MKI67, ETV3, STAT5A, BMP2, MIR20B, CEBPA
